GO term: molybdate ion transport
Species: Mus musculus
Database: Gene Ontology annotations
Description: The directed movement of molybdate (MoO4 2-) ions into, out of or within a cell, or between cells, by means of some agent such as a transporter or pore. Molybdate is the bivalent anion derived from molybdic acid.
Identifier: GO:0015689
Parent terms: is a inorganic anion transport
Aspect: biological process
Evidence codes: IEA electronic annotation; ISO sequence orthology

Genes annotated directly (1):
- Slc61a1 (solute carrier family 61 member 1): involved in, IEA; ISO
